Hansenula anomala: curated Gene Ontology annotations
Source: UniProt-GOA
Evidence codes: ISS sequence or structural similarity

L-lactate dehydrogenase (cytochrome) activity (molecular function, GO:0004460)
- CYB2 (L-lactate dehydrogenase (cytochrome)): enables, ISS

glucan exo-1,3-beta-glucosidase activity (molecular function, GO:0004338)
- EXG1 (Glucan 1,3-beta-glucosidase 1): enables, ISS
- EXG2 (Glucan 1,3-beta-glucosidase 2): enables, ISS

mitochondrial intermembrane space (cellular component, GO:0005758)
- CYB2: located in, ISS
